Gene list: PMC8724844-bt-30-1-98-supple2.xlsx-Hallmark pathways-NR4A1 NR4A1
Species: Homo sapiens
Database: Enrichr library Rummagene transcription factors
Study: PMC8724844
Set type: gene sets mined from supplementary tables of open-access papers
Resource: https://rummagene.com/

Genes (43):
TAF6, PRKCE, ANLN, ACLY, LDHA, BUB1B, HAO2, GFUS, PDGFRB, GLRX, TSKU, IDE, SELENOP, SIAH2, PARP12, CAPN2, TNFRSF9, CXCL16, SLC25A23, PDAP1, ETFBKMT, CDH11, PDGFA, CXCL13, FHL1,
FARSA, ARFGEF1, RALB, NDUFB5, C1S, USP15, VIM, TRIB2, SPTBN1, GBE1, HSD17B6, MTHFD2, SNCA, GSTM3, E2F3, CITED2, TRAF2, SERPINA6
